Syringobulbia
Homo sapiens, Enrichr library Rare Diseases AutoRIF ARCHS4 Predictions

Set type: genes associated with a disease
Resource: https://amp.pharm.mssm.edu/geneshot/

Genes (200):
SLC22A1, CYP8B1, CYP4A22, ITIH1, SAA4, UGT1A4, C1S, UGT2B27P, CYP2B6, SERPING1, APOH, F13B, CFHR1, HPN, TAT, SERPINA5, ITIH4, APOF, ACOX2, APOC1, C4B, F2, HP, APOC2, SERPINA11,
C8B, FCN2, ARG1, A2M, C2orf72, HAO1, ACOT12, HYAL1, ITIH3, CYP2E1, GJB1, C8A, FMO5, BAAT, KNG1, HGFAC, C4BPA, CES1, SLC17A2, CFHR3, C5, HNF4A, CFHR4, ADH1A, APOM,
SEC16B, G6PC1, ABCC2, NR1H4, SERPINA10, CYP2C9, ABCB11, FGG, MBL2, C4B_2, HAO2, F7, ABCC6, PIPOX, SERPINA3, APCS, FTCD, AFM, SLCO1B1, NR1I2, ACSM2A, IGFBP1, A1BG, EPHX1, GCKR,
F5, CYP4A11, HGD, RP5-966M1.6, APOC4-APOC2, BHMT2, DMGDH, MAT1A, SERPIND1, C9, PROS1, BHMT, SDS, MLXIPL, FMO3, HRG, ALB, SMLR1, PCSK6, ADH1B, GYS2, UGT2B10, AMBP, CP, ASGR1,
UROC1, SLC13A5, ADH4, F11, MTND4P20, AKR1C4, CFHR2, GBP7, F9, UGT2B7, APOA2, AGT, HPD, ALDH4A1, CFH, RP4-608O15.3, C2, AOX1, SERPINA4, A1CF, ABCG5, ANG, SERPINF2, SLC2A2, APOB,
F12, VTN, DPYS, AHSG, SERPINA1, SARDH, PLG, CPN1, HSD17B6, GLYAT, SEMA4G, ORM1, TDO2, TMPRSS6, SLC25A47, SELENOP, ACSM2B, C4A, AMDHD1, UGT2B4, MST1, PAH, SLC22A7, TF, CYP2C19,
SLC38A3, C3, PCK1, PLGLB2, CFHR5, TFR2, FGL1, SERPINA7, FGA, LPA, SLC39A14, ITIH2, AGXT2, OTC, CFI, ABCG8, ADH1C, GLYCTK, PON1, CYP2D6, CFB, ADH6, SULT2A1, EHHADH, RP11-404G16.2,
CPB2, PROC, ANGPTL3, ORM2, PRODH2, APOC3, ABCB4, SERPINC1, APOA5, FGB, MASP2, MST1P2, ASGR2, INHBC, ACSM5, POR, HPR, AGXT, PGLYRP2, HPX, RGN, RP11-35N6.6, LRG1, CYP2C8, C3P1
